# Charcot-Marie-Tooth disease

Organism: Xenopus tropicalis
Source: Alliance of Genome Resources disease annotations
Evidence codes: IEA electronic annotation

A neuromuscular disease that is characterized by a slowly progressive degeneration of the muscles of the foot, lower leg, hand and forearm.

Associated genes (37):
- mtmr2 (myotubularin related protein 2): implicated via orthology, IEA based on YMR1 (Sce)
- mtmr3 (myotubularin related protein 3): implicated via orthology, IEA based on YMR1 (Sce)
- aars1 (alanyl-tRNA synthetase 1): implicated via orthology, IEA based on ALA1 (Sce)
- nars1 (asparaginyl-tRNA synthetase 1): implicated via orthology, IEA based on DED81 (Sce)
- gars1 (glycyl-tRNA synthetase 1): implicated via orthology, IEA based on GARS1 (Hsa), GlyRS (Dme)
- fgd3 (FYVE, RhoGEF and PH domain containing 3): implicated via orthology, IEA based on exc-5 (Cel)
- mtmr9 (myotubularin related protein 9): implicated via orthology, IEA based on YMR1 (Sce)
- gdap1l1 (ganglioside induced differentiation associated protein 1-like 1): implicated via orthology, IEA based on Gdap1 (Dme)
- fgd6 (FYVE, RhoGEF and PH domain containing 6): implicated via orthology, IEA based on exc-5 (Cel)
- nefl (neurofilament light chain): implicated via orthology, IEA based on NEFL (Hsa)
- slc12a6 (solute carrier family 12 member 6): implicated via orthology, IEA based on SLC12A6 (Hsa)
- yars1 (tyrosyl-tRNA synthetase 1): implicated via orthology, IEA based on TyrRS (Dme), YARS1 (Hsa)
- fgd4 (FYVE, RhoGEF and PH domain containing 4): implicated via orthology, IEA based on exc-5 (Cel)
- itpr3 (inositol 1,4,5-trisphosphate receptor, type 3): implicated via orthology, IEA based on ITPR3 (Hsa)
- mtm1 (myotubularin 1): implicated via orthology, IEA based on YMR1 (Sce)
- mtmr8 (myotubularin related protein 8): implicated via orthology, IEA based on YMR1 (Sce)
- mpz (myelin protein zero): implicated via orthology, IEA based on MPZ (Hsa)
- gdap1 (ganglioside induced differentiation associated protein 1): implicated via orthology, IEA based on Gdap1 (Dme)
- polr3b (polymerase (RNA) III (DNA directed) polypeptide B): implicated via orthology, IEA based on POLR3B (Hsa)
- mtmr1 (myotubularin related protein 1): implicated via orthology, IEA based on YMR1 (Sce)
- mfn2 (mitofusin 2): implicated via orthology, IEA based on MFN2 (Hsa), Marf (Dme)
- sgpl1 (sphingosine-1-phosphate lyase 1): implicated via orthology, IEA based on Sply (Dme)
- mtmr6 (myotubularin related protein 6): implicated via orthology, IEA based on YMR1 (Sce)
- jag1 (jagged 1): implicated via orthology, IEA based on JAG1 (Hsa)
- tnfrsf11b (tumor necrosis factor receptor superfamily member 11b): marker via orthology, IEA based on TNFRSF11B (Hsa)
- mfn1 (mitofusin 1): implicated via orthology, IEA based on Marf (Dme)
- fgd1 (FYVE, RhoGEF and PH domain containing 1): implicated via orthology, IEA based on exc-5 (Cel)
- mtmr4 (myotubularin related protein 4): implicated via orthology, IEA based on YMR1 (Sce)
- XB5960519 (uncharacterized XB5960519): implicated via orthology, IEA based on YMR1 (Sce)
- fig4 (FIG4 phosphoinositide 5-phosphatase): implicated via orthology, IEA based on FIG4 (Dme)
- nrg1 (neuregulin 1): implicated via orthology, IEA based on NRG1 (Hsa)
- pmp22 (peripheral myelin protein 22): implicated via orthology, IEA based on PMP22 (Hsa)
- cadm3 (cell adhesion molecule 3): implicated via orthology, IEA based on CADM3 (Hsa)
- gstt1 (glutathione S-transferase theta 1): marker via orthology, IEA based on GSTT2 (Hsa), Gstt2 (Rno)
- fbln5 (fibulin 5): implicated via orthology, IEA based on FBLN5 (Hsa)
- mtmr7 (myotubularin related protein 7): implicated via orthology, IEA based on YMR1 (Sce)
- aars2 (alanyl-tRNA synthetase 2, mitochondrial): implicated via orthology, IEA based on ALA1 (Sce)

Further genes annotated to more specific terms (76):
- sbf2 (SET binding factor 2)
- hspb8 (heat shock protein family B (small) member 8)
- lrsam1 (leucine rich repeat and sterile alpha motif containing 1)
- hk1 (hexokinase 1)
- hsp30e (heat shock protein 30E)
- kif1b (kinesin family member 1B)
- gbf1 (golgi brefeldin A resistant guanine nucleotide exchange factor 1)
- ndrg1 (N-myc downstream regulated 1)
- cfap276 (cilia and flagella associated protein 276)
- prx (periaxin)
- dync2h1 (dynein, cytoplasmic 2, heavy chain 1)
- lmna (lamin A/C)
- mars1 (methionyl-tRNA synthetase 1)
- surf1 (SURF1, cytochrome c oxidase assembly factor)
- trpv4l.2 (transient receptor potential cation channel, subfamily V, member 4 like, gene 2)
- spg11 (SPG11, spatacsin vesicle trafficking associated)
- prpsap2 (phosphoribosyl pyrophosphate synthetase-associated protein 2)
- LOC100489058 (heat shock protein 30C)
- cryab (crystallin alpha B)
- LOC100494817 (transient receptor potential cation channel subfamily V member 4)
- trpv4l.3 (transient receptor potential cation channel, subfamily V, member 4 like, gene 3)
- fhdc1 (FH2 domain containing 1)
- insc (INSC, spindle orientation adaptor protein)
- plekhg5 (pleckstrin homology and RhoGEF domain containing G5)
- gjb1 (gap junction protein beta 1)
- trim2 (tripartite motif containing 2)
- mpv17 (mitochondrial inner membrane protein MPV17)
- nefh (neurofilament heavy chain)
- prpsap1 (phosphoribosyl pyrophosphate synthetase-associated protein 1)
- pdxk (pyridoxal kina)
- slc25a46 (solute carrier family 25 member 46)
- hars2 (histidyl-tRNA synthetase 2)
- egr2 (early growth response 2)
- LOC100489883 (FH2 domain-containing protein 1)
- cox6a2 (cytochrome c oxidase subunit VIa polypeptide 2)
- litaf (lipopolysaccharide-induced TNF factor)
- naglu (N-acetylglucosaminidase, alpha)
- aifm1 (apoptosis inducing factor, mitochondria associated 1)
- atp1a1 (ATPase Na+/K+ transporting subunit alpha 1)
- inf2 (inverted formin, FH2 and WH2 domain containing)
- jph1 (junctophilin 1)
- atp1a3 (ATPase, Na+/K+ transporting, alpha 3 polypeptide)
- arhgap19 (Rho GTPase activating protein 19)
- LOC101731584 (myotubularin-related protein 2)
- mx1 (MX dynamin-like GTPase 1)
- sh3tc2 (SH3 domain and tetratricopeptide repeats 2)
- dars2 (aspartyl-tRNA synthetase 2, mitochondrial)
- trpv4 (transient receptor potential cation channel, subfamily V, member 4)
- gnb4 (guanine nucleotide binding protein (G protein), beta polypeptide 4)
- pdk3 (pyruvate dehydrogenase kinase 3)
- sbf1 (SET binding factor 1)
- mme (membrane metalloendopeptidase)
- atp4a (ATPase H+/K+ transporting subunit alpha)
- hars1 (histidyl-tRNA synthetase 1)
- hsp30d (heat shock protein 30d)
- cox6a1 (cytochrome c oxidase subunit 6A1)
- hspb1 (heat shock protein family B (small) member 1)
- pnkp (polynucleotide kinase 3'-phosphatase)
- kars1 (lysyl-tRNA synthetase 1)
- LOC100496216 (FH2 domain-containing protein 1)
- atp1a2 (ATPase, Na+/K+ transporting, alpha 2 polypeptide)
- ighmbp2 (immunoglobulin mu DNA binding protein 2)
- atp12al (ATPase, H+/k+ transporting, nongastric, alpha polypeptide like)
- cox18 (cytochrome c oxidase assembly factor COX18)
- cryaa (crystallin alpha A)
- rab7a (RAB7A, member RAS oncogene family)
- dhtkd1 (dehydrogenase E1 and transketolase domain containing 1)
- pmp2 (peripheral myelin protein 2)
- vcp (valosin containing protein)
- prps1 (phosphoribosyl pyrophosphate synthetase 1)
- dnm2 (dynamin 2)
- hspb2 (heat shock protein family B (small) member 2)
- trpv4l (transient receptor potential cation channel, subfamily V, member 4 like, gene 1)
- bag3 (BAG cochaperone 3)
- morc2 (MORC family CW-type zinc finger 2)
- dnm1l (dynamin 1-like)

Identifier: DOID:10595
Synonyms: Charcot Marie disease; Charcot Marie Tooth hereditary neuropathy; Charcot Marie Tooth muscular atrophy; Charcot Marie Tooth syndrome; CMT - Charcot-Marie-Tooth disease; hereditary areflexic dystasia
Parent terms: is a motor peripheral neuropathy; is a neuromuscular disease
Child terms with annotated genes: Charcot-Marie-Tooth disease type 1 (6); Charcot-Marie-Tooth disease type 2 (50); Charcot-Marie-Tooth disease type 3 (4); Charcot-Marie-Tooth disease type 4 (18); Charcot-Marie-Tooth disease type X (6); Charcot-Marie-Tooth disease intermediate type (18); Charcot-Marie-Tooth disease type 6 (3)
